2-MERCAPTOBENZOTHIAZOLE
Homo sapiens, DGIdb

Targets (8):
- IDO1 (indoleamine 2,3-dioxygenase 1): DTC
- NFE2L2 (NFE2 like bZIP transcription factor 2): DTC
- EHMT2 (euchromatic histone lysine methyltransferase 2): DTC
- HPGD (15-hydroxyprostaglandin dehydrogenase): DTC
- KAT2A (lysine acetyltransferase 2A): DTC
- KDM4E (lysine demethylase 4E): DTC
- ALDH1A1 (aldehyde dehydrogenase 1 family member A1): DTC
- VDR (vitamin D receptor): DTC
